Gene set: IRON STATUS BIOMARKERS (IRON LEVELS)
Species: Homo sapiens
Database: Enrichr library GWAS Catalog 2025
Set type: genes mapped to variants associated with a trait
Resource: https://www.ebi.ac.uk/gwas

Genes (26):
- ABCA5 (ATP binding cassette subfamily A member 5)
- CARMIL1 (capping protein regulator and myosin 1 linker 1)
- DNMT3B (DNA methyltransferase 3 beta)
- DTWD2 (DTW motif tRNA-uridine aminocarboxypropyltransferase 2)
- DUOX2 (dual oxidase 2)
- ERFE (erythroferrone)
- ERG (ETS transcription factor ERG)
- FFAR2 (free fatty acid receptor 2)
- FIG4 (FIG4 phosphoinositide 5-phosphatase)
- H2BC9 (H2B clustered histone 9)
- H3C8 (H3 clustered histone 8)
- HBS1L (HBS1 like translational GTPase)
- HFE (homeostatic iron regulator)
- HLA-DQB1 (major histocompatibility complex, class II, DQ beta 1)
- IKZF1 (IKAROS family zinc finger 1)
- IL6R (interleukin 6 receptor)
- LEPR (leptin receptor)
- LRIG1 (leucine rich repeats and immunoglobulin like domains 1)
- NCKAP5 (NCK associated protein 5)
- NOTCH4 (notch receptor 4)
- SCGN (secretagogin, EF-hand calcium binding protein)
- TF (transferrin)
- TFR2 (transferrin receptor 2)
- TMPRSS6 (transmembrane serine protease 6)
- ZDHHC14 (zDHHC palmitoyltransferase 14)
- ZFAT (zinc finger and AT-hook domain containing)
